Organism: Mus musculus
Source: MSigDB 2026.2.Mm, GO biological process

Members (61):
- Ahr (aryl-hydrocarbon receptor)
- Cand1 (cullin associated and neddylation disassociated 1)
- Creb1 (cAMP responsive element binding protein 1)
- Dr1 (down-regulator of transcription 1)
- Esr1 (estrogen receptor 1 (alpha))
- Gm20517 (predicted gene 20517)
- Gtf2a1 (general transcription factor II A, 1)
- Gtf2a2 (general transcription factor II A, 2)
- Gtf2b (general transcription factor IIB)
- Gtf2e1 (general transcription factor II E, polypeptide 1 (alpha subunit))
- Gtf2e2 (general transcription factor II E, polypeptide 2 (beta subunit))
- Gtf2f2 (general transcription factor IIF, polypeptide 2)
- Hmgb1 (high mobility group box 1)
- Ikzf1 (IKAROS family zinc finger 1)
- Med1 (mediator complex subunit 1)
- Med10 (mediator complex subunit 10)
- Med11 (mediator complex subunit 11)
- Med14 (mediator complex subunit 14)
- Med15 (mediator complex subunit 15)
- Med16 (mediator complex subunit 16)
- Med17 (mediator complex subunit 17)
- Med18 (mediator complex subunit 18)
- Med19 (mediator complex subunit 19)
- Med21 (mediator complex subunit 21)
- Med22 (mediator complex subunit 22)
- Med23 (mediator complex subunit 23)
- Med24 (mediator complex subunit 24)
- Med25 (mediator complex subunit 25)
- Med26 (mediator complex subunit 26)
- Med27 (mediator complex subunit 27)
- Med28 (mediator complex subunit 28)
- Med29 (mediator complex subunit 29)
- Med30 (mediator complex subunit 30)
- Med31 (mediator complex subunit 31)
- Med4 (mediator complex subunit 4)
- Med6 (mediator complex subunit 6)
- Med7 (mediator complex subunit 7)
- Med8 (mediator complex subunit 8)
- Med9 (mediator complex subunit 9)
- Psmc6 (proteasome (prosome, macropain) 26S subunit, ATPase, 6)
- Sub1 (SUB1 homolog, transcriptional regulator)
- Taf1 (TATA-box binding protein associated factor 1)
- Taf10 (TATA-box binding protein associated factor 10)
- Taf11 (TATA-box binding protein associated factor 11)
- Taf12 (TATA-box binding protein associated factor 12)
- Taf13 (TATA-box binding protein associated factor 13)
- Taf2 (TATA-box binding protein associated factor 2)
- Taf3 (TATA-box binding protein associated factor 3)
- Taf4 (TATA-box binding protein associated factor 4)
- Taf4b (TATA-box binding protein associated factor 4b)
- Taf5 (TATA-box binding protein associated factor 5)
- Taf6 (TATA-box binding protein associated factor 6)
- Taf6l (TATA-box binding protein associated factor 6 like)
- Taf7 (TATA-box binding protein associated factor 7)
- Taf7l (TATA-box binding protein associated factor 7 like)
- Taf8 (TATA-box binding protein associated factor 8)
- Taf9 (TATA-box binding protein associated factor 9)
- Tbp (TATA box binding protein)
- Thra (thyroid hormone receptor alpha)
- Trp53 (transformation related protein 53)
- Wnt10b (WNT family member 10B)

Set: GOBP_RNA_POLYMERASE_II_PREINITIATION_COMPLEX_ASSEMBLY
RNA polymerase II preinitiation complex assembly
Exact source: GO:0051123
